ZSCAN20 (zinc finger and SCAN domain containing 20)
Homo sapiens, ChEA3 tissue library, colon

Content: genes co-expressed with the factor in samples of this tissue

Co-expressed genes (300):
G2E3, LHX4, CSPP1, GAN, ZZZ3, TTF2, RAD18, HBS1L, ZNF197, FANCM, SMC6, NBPF20, DDX10, MDN1, HAUS6, ZNF887P, KIF24, KNL1, KSR2, TATDN2P2, DPY19L4, AC096949.1, KRR1, NUP107, FAM204A,
KIF14, CIP2A, EDRF1, WRN, AIRIM, KIF27, BDP1, RIF1, FAT1, TEX10, TTC21B, UTP25, KIF20B, NAA15, ALMS1, ASB14, SMARCAD1, UBR5, BRIP1, ZMYM4, DEPDC1, MCM8, CEP78, NAA25, TPR,
UBA6, MGA, HELLS, TASOR2, SASS6, TRIM37, SPICE1, TGS1, AHCTF1, MTAP, PAXIP1, FAF1, BRCA2, DHX57, KIF18A, CEP295, USP25, ZBED6, ZNF695, GTF3C3, CRYZP1, ZGRF1, CEP290, YEATS2, ASPM,
ASCC3, ATR, RPRD1A, ARK2N, ZNF286A, SLF2, ZNF587B, UBR1, LRBA, ZBTB35, DIAPH3, ARHGAP11B, MOSMO, ZMYM2, GMPS, SNX18P3, STXBP4, ZCCHC4, EHBP1, VIRMA, ACVR2B, TRMT44, NAF1, CCP110, RAB11FIP2,
TAOK1, GDAP1, ALKBH8, STIL, TP53BP1, INO80, ZNF616, UTP20, CENPE, CFAP418, MAP3K4, STRN3, CPAP, FUBP1, NKAPD1, HNRNPA1P49, INVS, ZNF280C, FAM161A, PTPN11, TRIM33, CEP97, SGO2, VWA8, ZNF778,
PTCD3, POFUT3, RUFY2, POLA1, CLSPN, PDS5A, PPP1R9A, ZMYM1, CPSF6, FIRRM, ZNF680, SACS, TRIM59, RFC1, ORC2, AFG2A, USP46, NUP155, PALB2, WDR3, RPS6KB1, BLTP3B, ACACA, GID4, ZNF221,
PLK4, UBE3A, AL109923.1, CFAP70, MASTL, ANAPC1, UBE2Q2P2, SCLT1, CNOT7, LRP2BP, AQR, GARNL3, IPO9, PUS7, RBAK, EPB41L5, U2SURP, CLDN20, USP37, MTF2, RBM26, DIS3, CEP192, CEP128, FANCD2,
WDFY3, CLOCK, PSPC1, PFN1P2, LCORL, LRRC58, TAF5, RPGRIP1L, REPS1, SRBD1, RAD50, TOPBP1, CHML, CENPF, TNKS, TICRR, TMEM161B, LMBR1, BLM, RCL1, MTHFD1L, PAXBP1, GAS2L3, DCBLD2, MLLT10,
SLK, DNAJA2, PARG, FAM149B1, INTS7, MNAT1, QSER1, THOC2, SREK1, ZNF121, WDHD1, PTCD2, RSRC1, ANKRD18A, CEP152, RAP1GDS1, USP34, ZNF451, COPS2, ICE1, KIAA1958, POLQ, BRCA1, ZNF638, HSPD1P11,
ATAD5, SMURF2, NKIRAS1, TBC1D30, ADAM22, LRP6, OBI1, CENPI, RAD17, ANKRD26, CDC73, NAE1, GPR180, ZNF594, CDK5RAP2, RGS6, MATR3, NAA35, CDC40, TCFL5, RMP64, PARPBP, GSTCD, DOCK3, PHF3,
XPO5, MED13, RBM15, KNOP1, KPNA6, FANCB, THUMPD3, NUP133, SBF2, RANBP2, LRRC8B, DHX8, GPRASP3, ESCO2, TYW3, TLK2, KDM5A, RC3H2, CCDC138, SMYD3, DFFA, GREB1L, TMX2P1, CDK12, ANKRD61,
RIC1, EXO1, RFT1, WDR89, SLC25A14P1, RBM41, RBL1, RP11-18B3.2, ZNF252P, PCGF6, B3GALNT2, DEPDC1B, MTBP, PCM1, RBM12B, CC2D2A, TANC2, POLK, MET, CPLANE1, ZNF670, ERCC6, MYO9A, ALG10, DYNC1H1
